Organism: Bos taurus
Source: Gene Ontology annotations
Aspect: biological process
Evidence codes: IEA electronic annotation

Genes annotated directly (3):
- NOTCH1 (notch receptor 1): involved in, IEA
- SNAI1 (snail family transcriptional repressor 1): involved in, IEA
- ENG (endoglin): involved in, IEA

GO term: epithelial to mesenchymal transition involved in endocardial cushion formation
A transition where a cardiac epithelial cell loses apical/basolateral polarity, severs intercellular adhesive junctions, degrades basement membrane components and becomes a migratory mesenchymal cell that will contribute to the formation of the endocardial cushion.
Identifier: GO:0003198
Parent terms: is a cardiac epithelial to mesenchymal transition; part of endocardial cushion formation
